Organism: Homo sapiens
Source: Harmonizome dataset Pathway Commons Protein-Protein Interactions
Set type: interacting protein
Association: protein-protein associations from low-throughput or high-throughput protein-protein interaction data
Measurement: association by data aggregation

Genes (127):
- A2M (alpha-2-macroglobulin)
- ACTL6A (actin like 6A)
- ADNP (activity dependent neuroprotector homeobox)
- AHDC1 (AT-hook DNA binding motif containing 1)
- ARK2N (arkadia (RNF111) N-terminal like PKA signaling regulator 2N)
- ATE1 (arginyltransferase 1)
- AURKB (aurora kinase B)
- BCL7A (BAF chromatin remodeling complex subunit BCL7A)
- C1QBP (complement C1q binding protein)
- CALU (calumenin)
- CBX1 (chromobox 1)
- CBX3 (chromobox 3)
- CBX5 (chromobox 5)
- CDCA8 (cell division cycle associated 8)
- CDK11A (cyclin dependent kinase 11A)
- CDKN2A (cyclin dependent kinase inhibitor 2A)
- CHAF1A (chromatin assembly factor 1 subunit A)
- CHAF1B (chromatin assembly factor 1 subunit B)
- CHAMP1 (chromosome alignment maintaining phosphoprotein 1)
- CHD3 (chromodomain helicase DNA binding protein 3)
- CHD4 (chromodomain helicase DNA binding protein 4)
- CHD5 (chromodomain helicase DNA binding protein 5)
- CSNK2A1 (casein kinase 2 alpha 1)
- CSNK2A2 (casein kinase 2 alpha 2)
- CSNK2B (casein kinase 2 beta)
- DDB1 (damage specific DNA binding protein 1)
- DSN1 (DSN1 component of MIS12 kinetochore complex)
- EHMT1 (euchromatic histone lysine methyltransferase 1)
- EHMT2 (euchromatic histone lysine methyltransferase 2)
- H2AC7 (H2A clustered histone 7)
- H3-4 (H3.4 histone, cluster member)
- H4C6 (H4 clustered histone 6)
- INCENP (inner centromere protein)
- IPO8 (importin 8)
- KPNA2 (karyopherin subunit alpha 2)
- KPNA3 (karyopherin subunit alpha 3)
- KPNA4 (karyopherin subunit alpha 4)
- KPNB1 (karyopherin subunit beta 1)
- LRIF1 (ligand dependent nuclear receptor interacting factor 1)
- MAP7D3 (MAP7 domain containing 3)
- MAU2 (MAU2 sister chromatid cohesion factor)
- MIS12 (MIS12 kinetochore complex component)
- NARF (nuclear prelamin A recognition factor)
- NIPBL (NIPBL cohesin loading factor)
- NOP58 (NOP58 ribonucleoprotein)
- NSL1 (NSL1 component of MIS12 kinetochore complex)
- PMF1 (polyamine modulated factor 1)
- POGK (pogo transposable element derived with KRAB domain)
- POGZ (pogo transposable element derived with ZNF domain)
- POTEE (POTE ankyrin domain family member E)
- PPP2CA (protein phosphatase 2 catalytic subunit alpha)
- PPP2CB (protein phosphatase 2 catalytic subunit beta)
- PPP2R5A (protein phosphatase 2 regulatory subunit B'alpha)
- PPP2R5E (protein phosphatase 2 regulatory subunit B'epsilon)
- PRKACA (protein kinase cAMP-activated catalytic subunit alpha)
- PRKDC (protein kinase, DNA-activated, catalytic subunit)
- PRPF40A (pre-mRNA processing factor 40A)
- PRR14 (proline rich 14)
- PSMD1 (proteasome 26S subunit, non-ATPase 1)
- RBAK (RB associated KRAB zinc finger)
- RBBP4 (RB binding protein 4, chromatin remodeling factor)
- RBBP7 (RB binding protein 7, chromatin remodeling factor)
- RBM25 (RNA binding motif protein 25)
- RCN1 (reticulocalbin 1)
- RCN2 (reticulocalbin 2)
- RLF (RLF zinc finger)
- RPL26 (ribosomal protein L26)
- RPL26L1 (ribosomal protein L26 like 1)
- RPL5 (ribosomal protein L5)
- SCAI (suppressor of cancer cell invasion)
- SENP7 (SUMO specific peptidase 7)
- SGO1 (shugoshin 1)
- SMARCA2 (SWI/SNF related BAF chromatin remodeling complex subunit ATPase 2)
- SMARCA4 (SWI/SNF related BAF chromatin remodeling complex subunit ATPase 4)
- SMARCAD1 (SNF2 related chromatin remodeling ATPase with DExD box 1)
- SMG6 (SMG6 nonsense mediated mRNA decay factor)
- SUV39H1 (SUV39H1 histone lysine methyltransferase)
- SUV39H2 (SUV39H2 histone lysine methyltransferase)
- SUZ12 (SUZ12 polycomb repressive complex 2 subunit)
- TIMM50 (translocase of inner mitochondrial membrane 50)
- TRIM28 (tripartite motif containing 28)
- UBC (ubiquitin C)
- WIZ (WIZ zinc finger)
- XRCC6 (X-ray repair cross complementing 6)
- ZFP1 (ZFP1 zinc finger protein)
- ZFP14 (ZFP14 zinc finger protein)
- ZFP82 (ZFP82 zinc finger protein)
- ZMYM3 (zinc finger MYM-type containing 3)
- ZNF124 (zinc finger protein 124)
- ZNF16 (zinc finger protein 16)
- ZNF195 (zinc finger protein 195)
- ZNF227 (zinc finger protein 227)
- ZNF250 (zinc finger protein 250)
- ZNF264 (zinc finger protein 264)
- ZNF267 (zinc finger protein 267)
- ZNF274 (zinc finger protein 274)
- ZNF280D (zinc finger protein 280D)
- ZNF283 (zinc finger protein 283)
- ZNF302 (zinc finger protein 302)
- ZNF324 (zinc finger protein 324)
- ZNF324B (zinc finger protein 324B)
- ZNF331 (zinc finger protein 331)
- ZNF33A (zinc finger protein 33A)
- ZNF45 (zinc finger protein 45)
- ZNF462 (zinc finger protein 462)
- ZNF483 (zinc finger protein 483)
- ZNF510 (zinc finger protein 510)
- ZNF518A (zinc finger protein 518A)
- ZNF552 (zinc finger protein 552)
- ZNF566 (zinc finger protein 566)
- ZNF568 (zinc finger protein 568)
- ZNF569 (zinc finger protein 569)
- ZNF585A (zinc finger protein 585A)
- ZNF585B (zinc finger protein 585B)
- ZNF620 (zinc finger protein 620)
- ZNF625 (zinc finger protein 625)
- ZNF649 (zinc finger protein 649)
- ZNF670 (zinc finger protein 670)
- ZNF688 (zinc finger protein 688)
- ZNF689 (zinc finger protein 689)
- ZNF724 (zinc finger protein 724)
- ZNF747 (zinc finger protein 747)
- ZNF764 (zinc finger protein 764)
- ZNF773 (zinc finger protein 773)
- ZNF8 (zinc finger protein 8)
- ZNF829 (zinc finger protein 829)
- ZNF875 (zinc finger protein 875)

Gene list: ZNF460
zinc finger protein 460. Zinc finger proteins, such as ZNF272, interact with nucleic acids and have diverse functions. The zinc finger domain is a conserved amino acid sequence motif containing 2 specifically positioned cysteines and 2 histidines that are involved in coordinating zinc. Kruppel-related proteins form 1 family of zinc finger proteins. See ZFP93 (MIM 604749) for additional information on zinc finger proteins.[supplied by OMIM, May 2004] (NCBI Entrez Gene Database, 10794)
Link: http://www.ncbi.nlm.nih.gov/gene/10794
